DrugBank Drug Targets
Organism: Homo sapiens
Source: Harmonizome
Sets of proteins targeted by drugs by manual literature curation

## 2-(Beta-D-Glucopyranosyl)-5-Methyl-1,3,4-Benzothiazole
Genes: PYGM

## 5-Beta-D-Ribofuranosylnicotinamide Adenine Dinucleotide
Genes: ADH1C

## DECYL(DIMETHYL)PHOSPHINE OXIDE
Genes: MAOA

## 3-Thiaoctanoyl-Coenzyme A
Genes: ACADM

## (5-Oxo-5,6-Dihydro-Indolo[1,2-a]Quinazolin-7-Yl)-Acetic Acid
Genes: CSNK2A1

## 4-[(10s,14s,18s)-18-(2-Amino-2-Oxoethyl)-14-(1-Naphthylmethyl)-8,17,20-Trioxo-7,16,19-Triazaspiro[5.14]Icos-11-En-10-Yl]Benzylphosphonic Acid
Genes: GRB2

## 8-(2-Chloro-3,4,5-Trimethoxy-Benzyl)-2-Fluoro-9-Pent-4-Ylnyl-9h-Purin-6-Ylamine
Genes: HSP90AA1

## Meta-Tyrosine
Genes: TH

## Heptyl-Beta-D-Glucopyranoside
Genes: FKBP1A, PPARD

## 2,3-Difluorobenzyl Alcohol
A member of the class of benzyl alcohols that is benzyl alcohol substituted by fluoro groups at positions 2 and 3 respectively. (Chemical Entities of Biological Interest Ontology, CHEBI_41883)
Genes: ADH1C

## 3-FLUORO-4-[2-HYDROXY-2-(5,5,8,8-TETRAMETHYL-5,6,7,8,-TETRAHYDRO-NAPHTALEN-2-YL)-ACETYLAMINO]-BENZOIC ACID
Genes: RARG

## 2-[METHYL-(5-GERANYL-4-METHYL-PENT-3-ENYL)-AMINO]-ETHYL-DIPHOSPHATE
Genes: FNTA, PGGT1B

## Beta-Mercaptoethanol
Genes: GLO1, LGALS1, PNPO, SCMH1, SERPINA1

## Bis(5-Amidino-Benzimidazolyl)Methane Zinc
Genes: PRSS1

## 4-amino-N-[4-(benzyloxy)phenyl]butanamide
Genes: LTA4H

## N-[2-(1h-Indol-5-Yl)-Butyl]-4-Sulfamoyl-Benzamide
Genes: CA2

## 2-(ETHOXYMETHYL)-4-(4-FLUOROPHENYL)-3-[2-(2-HYDROXYPHENOXY)PYRIMIDIN-4-YL]ISOXAZOL-5(2H)-ONE
Genes: MAPK14

## 2-Amino-Pentanoic Acid
An alpha-amino acid that is valeric acid which is substituted at position 2 by an amino group. (Chemical Entities of Biological Interest Ontology, CHEBI_19475)
Genes: OTC

## 2,5-bis-o-{3-[amino(imino)methyl]phenyl}-1,4:3,6-dianhydro-d-glucitol
Genes: PRSS1

## 5-ALPHA-PREGNANE-3-BETA-OL-HEMISUCCINATE
Genes: IGHG2

## CIS-(1R,2S)-2-AMINO-1,2,3,4-TETRAHYDRONAPHTHALEN-1-OL
Genes: PNMT

## Rbt205 Inhibitor
Genes: PDPK1, PIM1, PRKCI

## 2-{[(6-OXO-1,6-DIHYDROPYRIDIN-3-YL)METHYL]AMINO}-N-[4-PROPYL-3-(TRIFLUOROMETHYL)PHENYL]BENZAMIDE
Genes: ABL1

## 4-[(1S,2R,5S)-4,4,8-TRIMETHYL-3-OXABICYCLO[3.3.1]NON-7-EN-2-YL]PHENOL
Genes: ESR1, NCOA2

## 1-Ter-Butyl-3-P-Tolyl-1h-Pyrazolo[3,4-D]Pyrimidin-4-Ylamine
Genes: HCK, RET

## 4-[(3R)-3-{[2-(4-FLUOROPHENYL)-2-OXOETHYL]AMINO}BUTYL]BENZAMIDE
Genes: DPP4

## 3-{[(1R)-1-phenylethyl]amino}-4-(pyridin-4-ylamino)cyclobut-3-ene-1,2-dione
Genes: MAPKAPK2

## N-cyclohexyl-3-[3-(trifluoromethyl)phenyl][1,2,4]triazolo[4,3-b]pyridazin-6-amine
Genes: PIM1

## (9BETA,13ALPHA,14BETA,17ALPHA)-2-METHOXYESTRA-1,3,5(10)-TRIENE-3,17-DIYL DISULFAMATE
Genes: CA2

## N-(2-(((5-CHLORO-2-PYRIDINYL)AMINO)SULFONYL)PHENYL)-4-(2-OXO-1(2H)-PYRIDINYL)BENZAMIDE
Genes: F10

